GO term: glucosylceramide biosynthetic process
Species: Xenopus tropicalis
Database: Gene Ontology annotations
Description: The chemical reactions and pathways resulting in the formation of glucosylceramides, any compound composed of a ceramide backbone covalently linked to a glucose. The glucose can be further elongated with the sequential addition of various carbohydrate units.
Identifier: GO:0006679
Synonyms: glucosylceramide anabolism; glucosylceramide biosynthesis; glucosylceramide formation; glucosylceramide synthesis
Parent terms: is a glucosylceramide metabolic process; is a glycosphingolipid biosynthetic process; is a ceramide biosynthetic process
Aspect: biological process
Evidence codes: IBA biological aspect of ancestor

Genes annotated directly (1):
- ugcg (UDP-glucose ceramide glucosyltransferase): involved in, IBA
